Disease: malignant renovascular hypertension
Species: Homo sapiens
Database: Alliance of Genome Resources disease annotations
Identifier: DOID:13730
Parent terms: is a malignant hypertensive renal disease; is a malignant secondary hypertension
Evidence codes: IEA electronic annotation

Associated genes (3):
- NHERF1 (NHERF family PDZ scaffold protein 1): marker via orthology, IEA based on Nherf1 (Rno)
- PRKG2 (protein kinase cGMP-dependent 2): marker via orthology, IEA based on Prkg2 (Rno)
- SLC9A3 (solute carrier family 9 member A3): marker via orthology, IEA based on Slc9a3 (Rno)
